12907009-SuppTable
Homo sapiens, Enrichr library GeneSigDB

Study: PMID:12907009
Set type: gene signatures transcribed from tables of published papers
Resource: https://pubmed.ncbi.nlm.nih.gov/22110038/

Genes (89):
- ZNHIT1 (zinc finger HIT-type containing 1)
- CTNNA1 (catenin alpha 1)
- VWF (von Willebrand factor)
- DDX23 (DEAD-box helicase 23)
- RBPMS (RNA binding protein, mRNA processing factor)
- EIF2AK2 (eukaryotic translation initiation factor 2 alpha kinase 2)
- RAP1GDS1 (Rap1 GTPase-GDP dissociation stimulator 1)
- LSM7 (LSM7 homolog, U6 small nuclear RNA and mRNA degradation associated)
- EMP3 (epithelial membrane protein 3 (MAM blood group))
- ABL1 (ABL proto-oncogene 1, non-receptor tyrosine kinase)
- ALAS1 (5'-aminolevulinate synthase 1)
- BRD2 (bromodomain containing 2)
- CBX6 (chromobox 6)
- RP11-401M16.7
- RALY (RALY heterogeneous nuclear ribonucleoprotein)
- SLC25A1 (solute carrier family 25 member 1)
- ACTR2 (actin related protein 2)
- EOLA2 (endothelium and lymphocyte associated ASCH domain 2)
- FUS (FUS DNA/RNA binding protein)
- TRAK2 (trafficking kinesin protein 2)
- PRIM2 (DNA primase subunit 2)
- ATP6V0D1 (ATPase H+ transporting V0 subunit d1)
- DDX19A (DEAD-box helicase 19A)
- BAX (BCL2 associated X, apoptosis regulator)
- VAPB (VAMP associated protein B and C)
- LOXL1 (lysyl oxidase like 1)
- CLPTM1 (CLPTM1 regulator of GABA type A receptor forward trafficking)
- ATP5F1A (ATP synthase F1 subunit alpha)
- PPP1R14BP3 (protein phosphatase 1 regulatory inhibitor subunit 14B pseudogene 3)
- P4HB (prolyl 4-hydroxylase subunit beta)
- CLTB (clathrin light chain B)
- ERGIC3 (ERGIC and golgi 3)
- SDF2 (stromal cell derived factor 2)
- MUC1 (mucin 1, cell surface associated)
- TNPO1 (transportin 1)
- LYST (lysosomal trafficking regulator)
- CTBP1 (C-terminal binding protein 1)
- EIF5B (eukaryotic translation initiation factor 5B)
- ZBTB20 (zinc finger and BTB domain containing 20)
- RAB31 (RAB31, member RAS oncogene family)
- RER1 (retention in endoplasmic reticulum sorting receptor 1)
- FBXL14 (F-box and leucine rich repeat protein 14)
- TLE5 (TLE family member 5, transcriptional modulator)
- FIBP (FGF1 intracellular binding protein)
- SMN1 (survival of motor neuron 1, telomeric)
- AP2S1 (adaptor related protein complex 2 subunit sigma 1)
- AC010627.1
- DICER1 (dicer 1, ribonuclease III)
- MRPL12 (mitochondrial ribosomal protein L12)
- SAFB2 (scaffold attachment factor B2)
- FCGRT (Fc gamma receptor and transporter)
- AK3L1
- GRN (granulin precursor)
- CLK2 (CDC like kinase 2)
- DDB1 (damage specific DNA binding protein 1)
- HSD17B4 (hydroxysteroid 17-beta dehydrogenase 4)
- GPX4 (glutathione peroxidase 4)
- UBE2M (ubiquitin conjugating enzyme E2 M)
- SPC25 (SPC25 component of NDC80 kinetochore complex)
- SRSF4 (serine and arginine rich splicing factor 4)
- FAM168B (family with sequence similarity 168 member B)
- PGAP2 (post-GPI attachment to proteins 2)
- CYBA (cytochrome b-245 alpha chain)
- PCBP1 (poly(rC) binding protein 1)
- PPP2R1A (protein phosphatase 2 scaffold subunit Aalpha)
- ZNF3 (zinc finger protein 3)
- PRKDC (protein kinase, DNA-activated, catalytic subunit)
- FBL (fibrillarin rRNA 2'-O-methyltransferase)
- AC005324.4
- WDR45B (WD repeat domain 45B)
- PDLIM5 (PDZ and LIM domain 5)
- CRABP1 (cellular retinoic acid binding protein 1)
- RABAC1 (Rab acceptor 1)
- NDUFS7 (NADH:ubiquinone oxidoreductase core subunit S7)
- SAMM50 (SAMM50 sorting and assembly machinery component)
- FLII (FLII actin remodeling protein)
- EIF4A1P10 (eukaryotic translation initiation factor 4A1 pseudogene 10)
- GNB2 (G protein subunit beta 2)
- FARSA (phenylalanyl-tRNA synthetase subunit alpha)
- CUL1 (cullin 1)
- DRAP1 (DR1 associated protein 1)
- TFAP4 (transcription factor AP-4)
- EP400 (E1A binding protein p400)
- MGST3 (microsomal glutathione S-transferase 3)
- MRPS12 (mitochondrial ribosomal protein S12)
- SIKE1 (suppressor of IKBKE 1)
- STXBP2 (syntaxin binding protein 2)
- SGSH (N-sulfoglucosamine sulfohydrolase)
- SDC4 (syndecan 4)
